X-linked neurodevelopmental disorder with poor or absent speech and behavioral abnormalities
Xenopus laevis, Alliance of Genome Resources disease annotations

A syndromic X-linked intellectual disability characterized by global developmental delay apparent from infancy, hypotonia with delayed walking or inability to walk, severe-to-profound intellectual disability with poor or absent speech, and early-onset epilepsy that has material basis in hemizygous or heterozygous mutation in the IQSEC2 gene on chromosome Xp11. Females may be less severely affected than males.

Identifier: DOID:0070698
Synonyms: NEDXSB
Parent terms: is a syndromic X-linked intellectual disability; is a X-linked dominant disease
Evidence codes: IEA electronic annotation

Associated genes (2):
- iqsec2.L (IQ motif and Sec7 domain 2 L homeolog): implicated via orthology, IEA based on IQSEC2 (Hsa)
- iqsec2.S (IQ motif and Sec7 domain 2 S homeolog): implicated via orthology, IEA based on IQSEC2 (Hsa)
